Organism: Homo sapiens
Source: Gene Ontology annotations
Aspect: biological process
Evidence codes: IEA electronic annotation

Genes annotated directly (1):
- KCNQ1 (potassium voltage-gated channel subfamily Q member 1): involved in, IEA

GO term: corticosterone secretion
The regulated release of corticosterone into the circulatory system. Corticosterone is a 21-carbon steroid hormone of the corticosteroid type produced in the cortex of the adrenal glands.
Identifier: GO:0035934
Parent terms: is a organic hydroxy compound transport; is a glucocorticoid secretion
